Gene list: PMC8870354-cells-11-00632.nxml--TMD Fold TTN
Species: Homo sapiens
Database: Enrichr library Rummagene kinases
Study: PMC8870354
Set type: gene sets mined from supplementary tables of open-access papers
Resource: https://rummagene.com/

Genes (11):
ABCA8, ABCB5, ABCB8, ABCC1, ABCC10, ABCC12, ABCC2, ABCC3, ABCC4, ABCC5, ABCC6
